primary coenzyme Q10 deficiency 9
Xenopus tropicalis, Alliance of Genome Resources disease annotations

A coenzyme Q10 deficiency disease characterized by onset in the first decade of life of cerebellar ataxia associated with cerebellar atrophy that has material basis in mutation homozygous or compound heterozygous in the COQ5 gene on chromosome 12q24.31.

Identifier: DOID:0112138
Synonyms: COQ10D9
Parent terms: is a coenzyme Q10 deficiency disease; is a autosomal recessive disease
Evidence codes: IEA electronic annotation

Associated genes (1):
- coq5 (coenzyme Q5, methyltransferase): implicated via orthology, IEA based on COQ5 (Hsa)
